Gene set: MYC 22102868 ChIP-Seq CA46 Human Blood BurkittsLymphoma
Species: Homo sapiens
Database: Enrichr library ChEA 2022
Study: PMID:22102868
Set type: target genes near binding peaks of a transcription factor in ChIP experiments
Resource: https://maayanlab.cloud/chea3/

Genes (2314):
A1BG, AAMP, AARS1, AARS2, AARSD1, AASDH, AATF, ABCC1, ABCC4, ABCF1, ABCF2, ABHD14B, ABL1, ABL2, ABLIM1, ABRACL, ACACA, ACBD5, ACBD6, ACLY, ACO2, ACOT7, ACSF3, ACTL6A, ACTL8,
ACTR3, ACTR3B, ADAM22, ADAR, ADAT2, ADAT3, ADCK5, ADGRE5, ADK, ADNP, ADO, ADORA2A, ADPGK, ADRA2B, ADSL, AEBP2, AEN, AFG2B, AGPAT3, AGPAT5, AHCTF1, AHCY, AHCYL2, AHSA1, AIMP1,
AIMP2, AK3, AK7, AKAP1, AKAP10, AKAP11, AKAP8L, AKIRIN2, AKR1A1, ALDH3A2, ALDH3B1, ALDH4A1, ALDH9A1, ALDOA, ALG1, ALG13, ALG3, ALG5, ALG8, ALKBH2, ALKBH8, AMPD2, ANAPC1, ANAPC10, ANAPC13,
ANAPC4, ANAPC5, ANAPC7, ANGEL1, ANKLE1, ANKRA2, ANKRD11, ANKRD13A, ANKRD13D, ANKRD17, ANKRD28, ANKRD37, ANKRD40, ANO8, ANP32A, ANP32B, ANP32E, ANTKMT, AP1AR, AP2B1, AP4E1, AP4M1, AP5S1, APBB1IP, APEH,
APEX1, APH1A, APMAP, APPBP2, APRT, ARF4, ARF6, ARFGEF2, ARFRP1, ARHGAP1, ARHGAP30, ARHGDIA, ARHGEF2, ARID1A, ARID1B, ARL14EP, ARL2, ARL3, ARMC5, ARMC8, ARPC1A, ARPC1B, ARPC5L, ARPP19, ARRDC2,
ARRDC4, ARSG, ASAH1, ASAP3, ASB13, ASB2, ASCC3, ASF1B, ASH1L, ASIC1, ASNS, ASPSCR1, ATAD1, ATAD2, ATAD3A, ATG16L2, ATG4C, ATL3, ATM, ATP13A1, ATP1A3, ATP2B2, ATP5F1A, ATP5F1B, ATP5MC2,
ATP5MF-PTCD1, ATP5PB, ATP5PF, ATP6V0A2, ATR, ATXN10, ATXN2L, ATXN7L1, ATXN7L2, AURKB, AUTS2, AZIN1, B3GALNT2, B3GALT6, B4GALT2, B4GALT3, B4GALT5, BAG2, BARD1, BAX, BAZ1B, BAZ2B, BCAP29, BCAR3, BCAT1,
BCAT2, BCL2, BCL2L11, BCL2L13, BCL9, BDH1, BEND3, BEND4, BET1, BET1L, BIK, BIRC5, BLM, BLOC1S6, BMP7, BNIP1, BOD1, BOP1, BRD2, BRD9, BRIX1, BRWD1, BTF3, BTF3L4, BTN3A2,
BUD23, BUD31, BZW2, C1QBP, C1QTNF6, CACYBP, CAD, CAGE1, CALR, CAMKK2, CAMLG, CAMTA1, CAND1, CANX, CAPRIN1, CARD11, CASC3, CASD1, CASP8, CBFA2T3, CBFB, CBLL1, CBX3, CCAR2, CCDC112,
CCDC12, CCDC124, CCDC126, CCDC34, CCDC47, CCDC6, CCDC66, CCDC85B, CCDC86, CCDC88C, CCDC90B, CCM2, CCNB1, CCNE2, CCNI, CCNL1, CCNT1, CCNT2, CCPG1, CCT2, CCT4, CCT5, CCT7, CCT8, CD164,
CD24, CD320, CD55, CD72, CD83, CD86, CDC25A, CDC25B, CDC27, CDC6, CDC7, CDCA4, CDCA7, CDCA7L, CDHR2, CDIP1, CDK14, CDK4, CDK5RAP1, CDK6, CDK8, CDKL1, CDKL3, CDKN2A, CDKN2D,
CDNF, CDPF1, CEBPG, CEBPZ, CELF1, CENPF, CENPH, CENPL, CENPP, CENPS-CORT, CENPU, CEP152, CEP41, CEP57, CERK, CFAP20, CFAP298, CFAP410, CFAP61, CFDP1, CHAC1, CHAC2, CHCHD10, CHCHD2, CHCHD4,
CHCHD6, CHD1L, CHD9, CHKA, CHMP1B, CHRAC1, CHTF8, CIAO1, CIITA, CIPC, CITED2, CKS1B, CKS2, CLASP2, CLASRP, CLCN2, CLK1, CLK2, CLN5, CLN6, CLNS1A, CLP1, CLUH, CMC1, CMC2,
CMSS1, CMTR2, CNBP, CNDP2, CNOT12, CNOT9, CNPPD1, CNPY2, CNPY3, CNPY4, CNST, COA1, COA4, COA5, COA7, COG2, COG8, COIL, COLEC11, COMMD10, COMTD1, COPS2, COPS3, COPS6, COPS7A,
COPS8, COQ2, COQ8A, CORO1A, CORO2B, CORO7-PAM16, COX18, COX20, COX4I1, COXFA4L2, CPSF3, CPSF4, CPSF6, CR2, CRACR2A, CRCP, CREBRF, CREBZF, CRELD1, CRKL, CRLS1, CROCC, CSDE1, CSE1L, CSK,
CSNK2A1, CSPP1, CSTF1, CSTF3, CTDSP1, CTDSP2, CTNNB1, CTSC, CTSZ, CTU1, CUL1, CUL5, CUX1, CXCR4, CYB561A3, CYBA, CYBC1, CYCS, CYP2R1, CYP51A1, CYTH1, DARS1, DAZAP1, DBN1, DCAF1,
DCAF11, DCAF13, DCAF16, DCAF4, DCAF7, DCAKD, DCK, DCLRE1A, DCLRE1C, DCTPP1, DCUN1D5, DDB1, DDI2, DDIT3, DDN, DDX1, DDX18, DDX19A, DDX21, DDX39A, DDX39B, DDX3X, DDX41, DDX47, DDX49,
DDX5, DDX51, DDX54, DDX55, DDX56, DDX59, DEAF1, DENND1B, DENND4B, DEPDC1B, DEPDC5, DERL1, DESI1, DFFA, DGLUCY, DHCR7, DHDDS, DHODH, DHRS12, DHRS13, DHX15, DHX33, DHX34, DHX35, DHX36,
DHX37, DHX40, DHX9, DIAPH1, DICER1, DIDO1, DIMT1, DIS3L, DLAT, DMAC1, DMAC2L, DMTF1, DNAAF1, DNAAF5, DNAJB2, DNAJC10, DNAJC11, DNAJC19, DNAJC2, DNAJC9, DNLZ, DNMT1, DNMT3A, DNTTIP2, DOCK2,
DOCK6, DOHH, DOK3, DOLPP1, DPAGT1, DPH1, DPH2, DPH5, DPH7, DPY19L3, DRG2, DROSHA, DTD1, DTL, DTYMK, DUS1L, DUS2, DUS3L, DUSP12, DUSP2, DUSP22, DUSP28, DUSP7, DUT, DVL1,
DYM, DYRK2, DYRK3, E2F3, E2F4, E2F5, E2F8, EBAG9, EBNA1BP2, EBPL, ECE1, ECSIT, EDC4, EEA1, EEF1A1, EEF1AKMT1, EEF1B2, EEF1D, EEF1G, EEF2, EEFSEC, EHD1, EHD4, EI24, EIF2A,
EIF2B1, EIF2B3, EIF2B4, EIF2B5, EIF2D, EIF2S1, EIF2S3, EIF3B, EIF3D, EIF3E, EIF3H, EIF3J, EIF3K, EIF3L, EIF3M, EIF4A2, EIF4E, EIF4E2, EIF4EBP1, EIF4EBP3, EIF4G1, EIF4G2, EIF4H, EIF5, EIF5A,
EIF5B, EIF6, EIPR1, ELAVL3, ELF1, ELL, ELOB, ELOC, ELOVL6, EMB, EMC9, EME1, EMG1, EML2, ENDOG, ENOPH1, ENTR1, EPB41, EPC1, EPM2A, EPOP, EPRS1, EPS8L2, ERAL1, ERBIN,
ERF, ERGIC2, ERH, ERI3, ERICH1, ERLIN1, ERMP1, ERP29, ESCO1, ESF1, ESPNL, ESRRA, ETF1, ETS2, ETV6, EWSR1, EXOC3, EXOSC2, EXOSC3, EXOSC5, EXOSC7, EXOSC9, EZH2, FAAP100, FABP5,
FAF1, FAH, FAIM, FAM114A2, FAM117B, FAM120A, FAM124A, FAM133B, FAM161B, FAM162A, FAM174C, FAM20B, FAM227B, FAN1, FANCA, FANCC, FANCI, FANCM, FAR1, FARSB, FASN, FASTK, FASTKD3, FASTKD4, FBXL16,
FBXL18, FBXO30, FBXO5, FBXW8, FCHO1, FCHSD2, FCMR, FCRLB, FDX2, FEM1B, FGF11, FGFBP3, FIS1, FITM2, FKBP11, FLAD1, FLI1, FLOT2, FNBP4, FOSL2, FOXK1, FOXK2, FOXN4, FOXO3, FOXP1,
FOXRED2, FPGS, FUBP1, FUS, FUZ, FXN, G3BP1, G3BP2, G6PC3, GABPB1, GABPB2, GADD45GIP1, GALNT14, GALNT2, GAR1, GART, GATAD1, GATAD2A, GATC, GATD1, GATM, GCDH, GCFC2, GCN1, GCSH,
GDF9, GDI2, GEMIN4, GEMIN5, GEMIN7, GEMIN8, GFM1, GGCT, GGCX, GID4, GINM1, GINS3, GIT2, GJC1, GLCCI1, GLOD4, GLRX2, GLUD1, GNB1, GNB1L, GNL1, GNL3, GOLIM4, GOLM1, GPANK1,
GPATCH4, GPBP1, GPCPD1, GPD1L, GPN3, GPSM3, GPT2, GRK6, GRPEL1, GRSF1, GRWD1, GSAP, GSE1, GSK3B, GTF2A1, GTF2B, GTF2F2, GTF2H1, GTF2I, GTF3A, GTF3C2, GTF3C5, GTF3C6, GTPBP10, GTPBP3,
GTPBP4, GUF1, GYG1, GYS1, H2BC8, H4C8, HACD3, HAGH, HCFC1, HCFC1R1, HCLS1, HDAC2, HDAC4, HDDC3, HDGF, HDHD5, HEATR5B, HECTD1, HERPUD1, HERPUD2, HES1, HEXIM1, HEXIM2, HEY2, HILPDA,
HIP1, HIPK1, HIRIP3, HLA-DOA, HLCS, HM13, HMCES, HMGA1, HMGB1, HMGB2, HMGN1, HMGN4, HMOX2, HNRNPA1, HNRNPA1L2, HNRNPA2B1, HNRNPA3, HNRNPAB, HNRNPC, HNRNPD, HNRNPF, HNRNPH1, HNRNPH3, HNRNPK, HNRNPL,
HNRNPR, HNRNPUL1, HOXC4, HPD, HRK, HSF2BP, HSP90AA1, HSP90AB1, HSPA13, HSPA4, HSPA5, HSPA8, HSPA9, HSPBP1, HSPD1, HSPH1, HTRA2, HUS1, IARS1, IBA57, ICAM1, ICAM5, ICE2, IDE, IFI27L1,
IFNAR1, IFRD1, IFRD2, IFT38, IFT57, IGF1R, IGF2BP1, IGLL1, IKBKB, IKZF3, IL12RB1, ILF2, IMMP2L, IMMT, IMP3, IMP4, IMPA2, IMPDH1, ING5, INKA1, INKA2, INO80, INPP5D, INSM2, INTS10,
INTS3, INTS6, IPMK, IPO11, IPO13, IPO4, IPO7, IPO9, IRAK1BP1, IREB2, IRF2, IRF2BP2, IRF2BPL, IRF3, ISG20, ISOC2, IST1, ISY1, ITFG2, ITGB2, ITGB3BP, ITPA, ITPR1, JADE1, JADE2,
JAGN1, JARID2, JMJD4, JOSD1, JOSD2, JPT2, JSRP1, KANSL2, KANSL3, KAT2A, KAT6A, KAT6B, KCNAB2, KCNC4, KCNIP2, KCNJ11, KCNN3, KCTD20, KCTD5, KDM1A, KDM2A, KDM3A, KDM4C, KDM5A, KEAP1,
KHDC4, KHDRBS1, KHK, KHSRP, KIAA1958, KIF2A, KIF9, KLF12, KLF16, KLHDC4, KLHDC9, KLHL18, KLHL21, KLHL42, KLHL8, KMT2A, KNL1, KNOP1, KPNA3, KPNA6, KPNB1, KREMEN2, KRI1, KRIT1, KTI12,
L3HYPDH, LAMTOR1, LAMTOR4, LARP1, LARP4, LARP7, LARS1, LBHD1, LCK, LCORL, LCP1, LDHB, LEFTY1, LEKR1, LETM1, LGI4, LHFPL6, LHPP, LIG1, LIG3, LIMD2, LIPT2, LMBR1, LMNB1, LNX2,
LOC728743, LONP1, LONP2, LPXN, LRFN4, LRIG1, LRIG2, LRP8, LRPPRC, LRRC14B, LRRC34, LRRC40, LRRC41, LRRC47, LRRC56, LRRC58, LRRC61, LRRC8A, LRRC8B, LRRC8D, LRRK1, LRWD1, LSM11, LSM14A, LSM4,
LSM5, LSP1, LTV1, LUC7L2, LUC7L3, LY75-CD302, LY86, LY9, LYL1, LYPLA1, LYRM4, LYSMD1, LZTR1, M6PR, MACROD1, MAD2L1, MADD, MAEL, MAFK, MAGOHB, MAML3, MAN2C1, MANBA, MAP2K3, MAP2K7,
MAP3K5, MAP4, MAPK1, MAPK1IP1L, MAPK8IP3, MAPKAPK3, MAPRE1, MARCHF6, MARS1, MARS2, MAST1, MAT2A, MATR3, MAVS, MAZ, MBD3, MBD6, MBNL1, MBTPS1, MC1R, MCAT, MCCC1, MCCC2, MCFD2, MCM2,
MCM3, MCM4, MCM6, MCM7, MCMBP, MCRIP2, MCUR1, MDC1, MDH2, MDM2, MDM4, MDN1, MED10, MED4, MEF2B, MEF2D, MEMO1, MEPCE, MEST, METAP1D, METTL1, METTL15, METTL16, METTL21A, METTL23,
METTL5, METTL8, MEX3C, MFF, MFN1, MFSD1, MGA, MGAT2, MGST1, MIA2, MICAL1, MID1IP1, MIEF1, MIER1, MIF, MIIP, MIMS1, MIS12, MKLN1, MLH1, MLKL, MLLT1, MLLT10, MLLT6, MLST8,
MMAA, MMAB, MMACHC, MMS19, MNT, MOB3A, MOB4, MON1A, MORC2, MORC3, MPDU1, MPG, MPHOSPH10, MREG, MRM1, MRPL1, MRPL14, MRPL15, MRPL16, MRPL17, MRPL20, MRPL21, MRPL24, MRPL3, MRPL30,
MRPL37, MRPL38, MRPL4, MRPL40, MRPL42, MRPL44, MRPL46, MRPL48, MRPL49, MRPL50, MRPL52, MRPL53, MRPL58, MRPS15, MRPS16, MRPS17, MRPS18B, MRPS2, MRPS21, MRPS26, MRPS27, MRPS30, MRPS33, MRPS34, MRPS35,
MRPS7, MRRF, MRTO4, MSL2, MSTO1, MTBP, MTERF4, MTF2, MTFR2, MTG1, MTHFD1, MTHFD1L, MTHFD2, MTHFR, MTMR4, MTMR6, MTO1, MTPAP, MTR, MTRES1, MTRF1, MTX3, MUTYH, MVB12A, MX2,
MXD1, MXD3, MXI1, MYBBP1A, MYCBP2, MYL6B, MYNN, MYO7B, MYO9A, MZB1, MZF1, MZT1, MZT2B, N4BP1, N4BP2, NAA10, NAA15, NAA16, NAA20, NAA25, NAA35, NAA38, NAA40, NAA50, NAAA,
NACA, NADK, NADSYN1, NAF1, NAMPT, NAP1L4, NAPEPLD, NARS1, NAT10, NBEAL2, NCBP1, NCBP2AS2, NCDN, NCK1, NCLN, NCOA4, NCOA7, NCR3LG1, NDUFA11, NDUFAB1, NDUFAF2, NDUFAF4, NDUFAF6, NDUFB6, NDUFS7,
NDUFV1, NECAP2, NEDD9, NEK3, NEK8, NEK9, NELFCD, NEMP2, NEURL4, NFATC1, NFE2L1, NFE2L2, NFIA, NFKB2, NFKBIZ, NFX1, NFXL1, NFYC, NIBAN3, NIFK, NKIRAS2, NLE1, NLRC5, NMB, NME1,
NME2, NME7, NMNAT1, NOAZFP, NOB1, NOC3L, NOCT, NOL10, NOL6, NOL7, NOL9, NOLC1, NOM1, NOP14, NOP16, NOP2, NOP58, NPM1, NR1D2, NR4A3, NRAS, NRDC, NREP, NRROS, NSA2,
NSMAF, NSMCE1, NSUN2, NSUN4, NTMT1, NTPCR, NUBPL, NUDC, NUDCD1, NUDCD2, NUDCD3, NUDT3, NUDT5, NUF2, NUFIP1, NUMBL, NUP133, NUP155, NUP160, NUP214, NUP35, NUP42, NUP62, NUP88, NUP93,
NUTF2, NXT1, OAF, ODC1, OGDH, OGT, OLA1, OPA1, ORC2, ORMDL1, OS9, OSBPL9, OTUD3, OXSR1, P2RX4, P4HB, PA2G4, PABPC1, PACC1, PACRGL, PACS2, PACSIN3, PAFAH1B2, PAFAH1B3, PAFAH2,
PAGR1, PAICS, PAK1IP1, PALB2, PAN2, PAPOLA, PARK7, PARL, PARP1, PARS2, PATZ1, PCBP2, PCDH9, PCM1, PCNX4, PDCD11, PDCD2, PDCD2L, PDCD5, PDCD6, PDCD7, PDE12, PDE4A, PDE4DIP, PDF,
PDHB, PDIA4, PDIA5, PDIK1L, PDK1, PDLIM2, PDS5A, PDSS1, PDXK, PEMT, PER2, PES1, PET117, PEX1, PEX10, PEX11B, PEX26, PFAS, PFDN4, PFKFB3, PFKM, PFN1, PGAM1, PGAM5, PGM1,
PGM2, PGP, PGRMC2, PHC2, PHC3, PHF10, PHF13, PHF21A, PHF5A, PHIP, PHYHD1, PIAS4, PIBF1, PIEZO1, PIGL, PIGO, PIGW, PIH1D2, PIK3AP1, PIK3IP1, PIK3R1, PIM3, PINX1, PKM, PKP4,
PLAC8, PLD6, PLEKHJ1, PLK3, PM20D2, PMM2, PMVK, PNMA1, PNN, PNO1, PNOC, PNP, PNPO, PNPT1, POC1A, POFUT1, POGK, POGLUT1, POLD1, POLD2, POLDIP2, POLE, POLE4, POLG2, POLI,
POLR1A, POLR1B, POLR1D, POLR1E, POLR2A, POLR2B, POLR2D, POLR2H, POLR2K, POLR3B, POLR3C, POLR3D, POLR3E, POLR3G, POLR3H, POLR3K, POP7, POR, POU2F1, POU6F1, PPA1, PPAN-P2RY11, PPARGC1B, PPFIBP2, PPIA,
PPIH, PPIL1, PPIL4, PPM1A, PPP1CA, PPP1CB, PPP1CC, PPP1R11, PPP1R15B, PPP1R35, PPP1R37, PPP2R2A, PPP2R3C, PPP4R3A, PPP4R3B, PPP5C, PPRC1, PPTC7, PQBP1, PRCC, PRDM15, PRDM2, PRDM4, PRDX1, PRDX4,
PRELID3A, PREPL, PRICKLE3, PRIM1, PRKACB, PRKAR1B, PRMT1, PRMT2, PRMT3, PRMT5, PRP4K, PRPF19, PRPF31, PRPF38B, PRPF39, PRPF40A, PRPF6, PRRC2A, PRRC2C, PRSS21, PSAP, PSD4, PSIP1, PSMA2, PSMB2,
PSMB3, PSMB5, PSMC2, PSMC4, PSMD3, PSME3, PSPC1, PSPH, PSTK, PTBP1, PTDSS2, PTGES2, PTGES3, PTMA, PTP4A2, PTPMT1, PTPN18, PTPN2, PTPN22, PTPN23, PTPN6, PTPN7, PTPRA, PTRH2, PUM1,
PUM2, PUM3, PURG, PUS1, PUS7, PUSL1, PWP1, PWP2, PYCR1, PYCR3, PYGL, PYGO2, QDPR, QPCTL, QRSL1, QSER1, QTRT1, QTRT2, R3HDM2, RAB14, RAB33B, RAB35, RAB40C, RAB5IF, RABGAP1L,
RABGGTA, RACK1, RAD17, RAD18, RAD23A, RAD23B, RAD51D, RAD54L, RAE1, RALGDS, RAN, RANBP2, RANBP9, RANGAP1, RAPGEF5, RAPGEF6, RASAL1, RASGRP2, RASSF1, RASSF2, RASSF3, RASSF5, RBBP5, RBBP6, RBFA,
RBL1, RBM12, RBM15B, RBM27, RBM28, RBM3, RBM33, RBM38, RBM39, RBM8A, RBMX, RCC1, RCC1L, RCC2, RCL1, RCOR3, RCSD1, RELT, REPIN1, RESF1, REXO1, REXO4, RFC1, RFC3, RFC4,
RFT1, RFX3, RFX7, RGS14, RGS16, RGS19, RHBDF2, RHEB, RHOF, RHOG, RHOH, RICTOR, RIF1, RIMKLA, RINT1, RIOK2, RIOX2, RIPOR1, RMC1, RMI2, RMP64, RNASEH2A, RNASEH2B, RNF125, RNF13,
RNF138, RNF144B, RNF145, RNF166, RNF169, RNF220, RNF6, RNH1, RNPS1, ROR1, RPF1, RPF2, RPH3AL, RPIA, RPL10, RPL10A, RPL11, RPL12, RPL13, RPL13A, RPL14, RPL15, RPL17, RPL18A, RPL19,
RPL21, RPL22, RPL22L1, RPL23, RPL23A, RPL24, RPL26, RPL27, RPL27A, RPL29, RPL3, RPL30, RPL31, RPL32, RPL34, RPL35, RPL35A, RPL36, RPL36A, RPL37, RPL37A, RPL38, RPL39, RPL4, RPL41,
RPL5, RPL6, RPL7, RPL7A, RPL7L1, RPL8, RPL9, RPLP0, RPLP1, RPLP2, RPN1, RPRD1A, RPRD1B, RPS10-NUDT3, RPS11, RPS12, RPS13, RPS14, RPS15, RPS15A, RPS16, RPS18, RPS19, RPS2, RPS21,
RPS23, RPS24, RPS25, RPS27, RPS27A, RPS29, RPS3, RPS3A, RPS6, RPS6KA1, RPS6KA5, RPS6KB1, RPS7, RPS8, RPSA, RPTOR, RPUSD1, RPUSD2, RRM2, RRM2B, RRP1, RRP15, RRP8, RSL1D1, RSL24D1,
RSPH3, RSRC2, RTF1, RTN4R, RTRAF, RUSC1, RUVBL1, RWDD2B, RXRB, S100PBP, SACK1D, SACS, SAMM50, SAP18, SAR1B, SARS1, SARS2, SCAF11, SCAMP1, SCAMP3, SCAND1, SCAP, SCARB1, SCFD2, SCLT1,
SCO1, SCO2, SDAD1, SDHAF1, SDR39U1, SEC14L1, SEC22A, SEC22C, SEC23IP, SEC24A, SEC24C, SEC24D, SECISBP2, SEH1L, SELENOH, SELPLG, SEMA5B, SENP2, SENP6, SEPHS1, SEPTIN1, SEPTIN2, SERBP1, SERPINB9, SERTAD2,
SET, SETD4, SETD6, SETD7, SETDB1, SETMAR, SF3A3, SF3B3, SF3B6, SFPQ, SFSWAP, SFT2D2, SFT2D3, SFXN2, SFXN4, SGTA, SH2D4B, SH2D5, SH3BP2, SH3GL1, SH3TC1, SHISA5, SHLD2, SHMT2, SIAH1,
SIAH2, SIN3A, SIRAL1, SIRT1, SIRT3, SIRT5, SKIDA1, SLAIN1, SLBP, SLC12A9, SLC15A3, SLC16A1, SLC17A9, SLC19A1, SLC1A5, SLC25A10, SLC25A13, SLC25A15, SLC25A19, SLC25A22, SLC25A26, SLC25A28, SLC25A36, SLC25A39, SLC25A40,
SLC25A42, SLC25A51, SLC26A2, SLC27A5, SLC29A1, SLC29A2, SLC33A2, SLC35B2, SLC35D1, SLC35E1, SLC35F2, SLC35F5, SLC35H1, SLC37A4, SLC38A2, SLC38A5, SLC39A1, SLC39A10, SLC39A11, SLC39A6, SLC3A2, SLC43A1, SLC43A2, SLC43A3, SLC44A1,
SLC50A1, SLC6A15, SLC71A1, SLC7A1, SLC7A6, SLC9A8, SLC9B1, SLCO4A1, SLIRP, SLTM, SLX4IP, SMAD2, SMAD3, SMARCA2, SMARCAD1, SMARCC1, SMARCD2, SMC3, SMC5, SMG5, SMG9, SMIM12, SMIM19, SMIM20, SMYD2,
SMYD5, SNAI1, SNAPC4, SND1, SNF8, SNRNP200, SNRNP35, SNRNP70, SNRPA, SNRPA1, SNRPB, SNRPB2, SNRPC, SNRPD1, SNRPD3, SNRPE, SNRPF, SNRPG, SNU13, SNX14, SNX30, SNX5, SNX8, SOCS4, SOD1,
SOS1, SOX12, SP110, SP2, SPATA13, SPG11, SPG21, SPG7, SPHK2, SPINT2, SPNS1, SPOP, SPOUT1, SPRYD3, SPRYD4, SPRYD7, SPTLC2, SPTSSA, SQSTM1, SREBF1, SREBF2, SREK1, SRFBP1, SRM, SRPK2,
SRRD, SRRM1, SRRM2, SRSF10, SRSF11, SRSF6, SRSF7, SSB, SSBP1, SSBP4, SSC4D, SSH2, SSR1, SSRP1, ST14, ST3GAL1, STAMBPL1, STAP2, STARD7, STAT3, STAT6, STIM1, STIP1, STK17B, STK32C,
STK33, STMN1, STPG2, STRADA, STT3B, SUCLA2, SUGP2, SUMF1, SUMF2, SUPT3H, SUPV3L1, SURF6, SUSD3, SWSAP1, SYDE2, SYF2, SYNCRIP, SYPL1, SYTL1, TADA1, TAF12, TAF15, TAF1C, TAF1D, TAF3,
TAF4B, TAGLN2, TANGO6, TAPBP, TAPT1, TARBP2, TARS1, TARS2, TAS1R3, TASOR2, TATDN2, TATDN3, TBC1D17, TBC1D2, TBC1D22A, TBC1D24, TBCB, TBKBP1, TBL1X, TBL1XR1, TBL3, TBX6, TCAIM, TCERG1, TCHP,
TCL1A, TCP11L1, TDG, TDRD3, TECPR1, TELO2, TENT4A, TET3, TEX10, TEX19, TEX22, TEX261, TFEB, TFRC, TGDS, TGIF1, TGIF2, TGOLN2, TGS1, THADA, THAP1, THAP11, THAP5, THAP7, THAP9,
THEM6, THNSL1, THOC1, THOC5, THRAP3, THUMPD2, TIMELESS, TIMM13, TIMM17A, TIMM22, TIMM44, TIMM50, TIMM8B, TIMMDC1, TIPARP, TIPE1, TLCD1, TLE3, TLE4, TLR9, TM9SF4, TMA16, TMC8, TMCO1, TMED3,
TMEM102, TMEM117, TMEM126A, TMEM126B, TMEM129, TMEM131, TMEM131L, TMEM147, TMEM167A, TMEM18, TMEM192, TMEM209, TMEM222, TMEM229B, TMEM231, TMEM243, TMEM248, TMEM250, TMEM259, TMEM267, TMEM268, TMEM39A, TMEM39B, TMEM41A, TMEM63C,
TMEM69, TMEM87A, TMEM97, TMX1, TMX2, TNNT3, TNPO1, TNPO2, TNRC6B, TOMM20, TOMM22, TOMM34, TOMM40, TOMM5, TOP1, TOR3A, TOR4A, TPCN1, TPD52, TPD52L2, TPGS1, TPGS2, TPI1, TPRA1, TRA2A,
TRA2B, TRAP1, TRAPPC2L, TRAPPC3, TRIM13, TRIM14, TRIM24, TRIM27, TRIM28, TRIM4, TRIM65, TRIM8, TRIOBP, TRIP6, TRMO, TRMT1, TRMT11, TRMT2A, TRMT44, TRMT5, TRMT61A, TRMT61B, TRMU, TRNT1, TRPC4AP,
TRPM2, TRPM7, TRPS1, TRRAP, TRUB2, TSACC, TSC1, TSC22D1, TSC22D2, TSEN2, TSFM, TSHZ1, TSLIG3A, TSPAN33, TSR3, TSSC4, TTC13, TTC17, TTC27, TTC32, TTC33, TTL, TTLL12, TTYH3, TUBA1C,
TUBB4B, TUBGCP3, TUT1, TWNK, TXLNA, TXLNB, TXN, TXNDC15, TXNDC5, TXNIP, TXNL4A, TXNRD1, U2AF1, UBA1, UBA2, UBA52, UBAC1, UBAC2, UBALD2, UBAP2, UBE2C, UBE2D2, UBE2D3, UBE2D4, UBE2G2,
UBE2I, UBE2J1, UBE2N, UBE2Q1, UBE2V2, UBIAD1, UBP1, UBQLN4, UBR4, UBR5, UCHL3, UCHL5, UCKL1, UFM1, UFSP1, UGCG, UGDH, UGP2, UHRF2, ULK3, UMPS, UNG, UPF1, UQCC2, UQCC5,
URB1, URB2, URM1, USO1, USP1, USP10, USP14, USP16, USP24, USP3, USP36, USP4, USP42, USP45, USP9X, USPL1, UTP11, UTP18, UTP23, UTP25, UTP3, VAMP4, VARS1, VCPIP1, VDAC2,
VPS13B, VPS36, VPS37A, VPS37C, VPS51, VPS72, VWA8, WASL, WBP2, WBP4, WDR12, WDR18, WDR26, WDR27, WDR3, WDR33, WDR36, WDR4, WDR43, WDR54, WDR59, WDR6, WDR74, WDR75, WDR81,
WDR89, WDR90, WEE1, WIZ, WNT2B, WRAP53, WRNIP1, WTAP, WWOX, XKR6, XPNPEP1, XPO1, XPO6, XRCC2, XRCC6, XRN2, XYLB, YARS2, YBX1, YEATS2, YEATS4, YIF1A, YJU2, YLPM1, YWHAE,
YWHAQ, YWHAZ, ZBED4, ZBED5, ZBTB1, ZBTB10, ZBTB12, ZBTB24, ZBTB35, ZBTB40, ZBTB44, ZBTB45, ZBTB49, ZBTB7B, ZC2HC1C, ZC3H15, ZC3H4, ZC3H6, ZC3H8, ZC3HAV1, ZC3HC1, ZCCHC7, ZFP62, ZHX2, ZHX3,
ZKSCAN1, ZKSCAN2, ZMPSTE24, ZMYM4, ZNF121, ZNF165, ZNF169, ZNF195, ZNF202, ZNF207, ZNF23, ZNF248, ZNF26, ZNF263, ZNF280C, ZNF292, ZNF296, ZNF3, ZNF317, ZNF331, ZNF335, ZNF337, ZNF33B, ZNF383, ZNF384,
ZNF398, ZNF460, ZNF485, ZNF507, ZNF546, ZNF565, ZNF566, ZNF574, ZNF581, ZNF587B, ZNF593, ZNF595, ZNF598, ZNF622, ZNF628, ZNF639, ZNF655, ZNF668, ZNF768, ZNF77, ZNF770, ZNF771, ZNF775, ZNF776, ZNF783,
ZNF789, ZNF793, ZNF8, ZNF800, ZNF805, ZNF814, ZNF837, ZNF84, ZNF846, ZRANB3, ZSCAN22, ZSWIM7, ZYX, ZZZ3
